Organism: Homo sapiens
Source: Harmonizome dataset GAD Gene-Disease Associations
Set type: disease
Association: gene-disease associations curated from genetic association studies
Measurement: genetic association by data aggregation from genome-wide association and other genetic association studies

Genes (7):
IL6 ANP32A GDF5 HLA-DRB1 GPR22 SMAD3 COG5

Gene set: osteoarthritis, hip; osteoarthritis, knee
disease cluster belonging to disease group metabolic (Genetic Association Database)
